CA14 (Homo sapiens): relations recorded in curated interaction databases

CA14 interacts with AP1M1 (BioGRID) [PMID 26186194]; ATP2A3 (BioGRID) [PMID 33961781]; ATR (IntAct/BioGRID) [PMID 26186194, 28514442, 33961781]; CIP2A (IntAct/BioGRID) [PMID 26186194, 28514442, 33961781]; CLSTN3 (BioGRID) [PMID 33961781]; COG2 (IntAct/BioGRID) [PMID 26186194, 28514442, 33961781]; COG4 (IntAct/BioGRID) [PMID 26186194, 28514442, 33961781]; COG7 (IntAct/BioGRID) [PMID 26186194, 28514442, 33961781]; COG8 (BioGRID) [PMID 26186194, 33961781]; DCPS (BioGRID) [PMID 26186194]; DNAJC16 (BioGRID) [PMID 33961781]; DNM1L (IntAct/BioGRID) [PMID 28514442]; EIF2B1 (IntAct/BioGRID) [PMID 26186194, 28514442, 33961781]; EIF2B2 (IntAct/BioGRID) [PMID 26186194, 28514442, 33961781]; EIF2B3 (IntAct/BioGRID) [PMID 26186194, 28514442, 33961781]; EIF2B4 (IntAct/BioGRID) [PMID 26186194, 28514442, 33961781]; EIF2B5 (IntAct/BioGRID) [PMID 26186194, 28514442, 33961781]; EMC7 (BioGRID) [PMID 33961781]; ERMP1 (BioGRID) [PMID 26186194]; EVA1B (IntAct/BioGRID) [PMID 28514442, 33961781]; EXOC1 (BioGRID) [PMID 26186194]; EXOC5 (IntAct/BioGRID) [PMID 26186194, 28514442, 33961781]; EXOC6 (BioGRID) [PMID 26186194, 33961781]; EXOC6B (IntAct/BioGRID) [PMID 26186194, 28514442, 33961781]; EXOC7 (IntAct/BioGRID) [PMID 26186194, 28514442, 33961781].
CA14 interacts with EXOC8 (BioGRID) [PMID 26186194, 33961781]; FANCD2 (BioGRID) [PMID 26186194, 33961781]; GALE (BioGRID) [PMID 33961781]; GHITM (BioGRID) [PMID 33961781]; GNA13 (BioGRID) [PMID 33961781]; HEATR1 (BioGRID) [PMID 26186194, 33961781]; HLA-F (BioGRID) [PMID 33961781]; IMMP2L (BioGRID) [PMID 33961781]; IQCB1 (IntAct/BioGRID) [PMID 26186194, 28514442, 33961781]; KIF14 (IntAct/BioGRID) [PMID 26186194, 28514442, 33961781]; KNTC1 (BioGRID) [PMID 26186194]; LTN1 (IntAct/BioGRID) [PMID 26186194, 28514442, 33961781]; MAGT1 (BioGRID) [PMID 33961781]; MON2 (BioGRID) [PMID 26186194, 33961781]; MR1 (BioGRID) [PMID 33961781]; MTOR (IntAct/BioGRID) [PMID 26186194, 28514442]; NCAPH2 (IntAct/BioGRID) [PMID 26186194, 28514442, 33961781]; NF1 (IntAct/BioGRID) [PMID 26186194, 28514442, 33961781]; NUP160 (BioGRID) [PMID 26186194, 33961781]; NUP85 (BioGRID) [PMID 26186194]; ORC4 (BioGRID) [PMID 33961781]; PEX19 (IntAct/BioGRID) [PMID 26186194, 28514442, 33961781]; PI4KA (IntAct/BioGRID) [PMID 26186194, 28514442, 33961781]; PLAA (BioGRID) [PMID 26186194]; PON2 (BioGRID) [PMID 33961781].
CA14 interacts with RAB13 (BioGRID) [PMID 33961781]; RAB35 (BioGRID) [PMID 33961781]; RABIF (BioGRID) [PMID 33961781]; RANBP6 (IntAct/BioGRID) [PMID 26186194, 28514442, 33961781]; RRP1 (BioGRID) [PMID 26186194]; SAAL1 (IntAct/BioGRID) [PMID 26186194, 28514442, 33961781]; SLC22A18 (IntAct/BioGRID) [PMID 26186194, 28514442, 33961781]; SLC38A7 (IntAct/BioGRID) [PMID 28514442, 33961781]; SLC39A3 (BioGRID) [PMID 33961781]; SLC7A1 (BioGRID) [PMID 33961781]; SRC (BioGRID) [PMID 33961781]; TBRG4 (BioGRID) [PMID 33961781]; THADA (IntAct/BioGRID) [PMID 26186194, 28514442, 33961781]; TNPO1 (BioGRID) [PMID 33961781]; TNPO2 (IntAct/BioGRID) [PMID 26186194, 28514442, 33961781]; TNPO3 (BioGRID) [PMID 33961781]; WDR54 (BioGRID) [PMID 33961781]; XPO4 (IntAct/BioGRID) [PMID 26186194, 28514442, 33961781]; XPO6 (IntAct/BioGRID) [PMID 26186194, 28514442, 33961781]; ZNF273 (IntAct/BioGRID) [PMID 21988832].